# cellular response to iron ion

Organism: Bos taurus
Source: Gene Ontology annotations
Aspect: biological process
Evidence codes: IEA electronic annotation; ISS sequence or structural similarity

Any process that results in a change in state or activity of a cell (in terms of movement, secretion, enzyme production, gene expression, etc.) as a result of an iron ion stimulus.

Genes annotated directly (4):
- TFR2 (transferrin receptor 2): involved in, IEA
- TFAP2A (transcription factor AP-2 alpha): involved in, ISS
- SLC25A39 (solute carrier family 25 member 39): involved in, IEA
- BMP6 (bone morphogenetic protein 6): involved in, IEA

Identifier: GO:0071281
Synonyms: cellular response to iron
Parent terms: is a response to iron ion; is a cellular response to metal ion
